microRNA: hsa-miR-6795-5p
Species: Homo sapiens
Database: DIANA-TarBase v9

Targets supported by HITS-CLIP (19):
ACTB, AKAP13, CELSR2, CEP350, ENSG00000268361, KDM5A, KDM6B, MMP24, NDFIP1, NFIX, PDGFRB, PRR14L, RBM24, REV3L, SALL1, SBNO1, TIAM2, XRCC1, YY1AP1
